# negative regulation of I-kappaB phosphorylation (GO:1903720)

Organism: Homo sapiens
Source: miEAA, GO Annotations mature

microRNAs (1):
hsa-miR-27b-5p
